Organism: Homo sapiens
Source: miEAA, NPInter precursor

microRNAs (1):
hsa-mir-6807

microRNA set: NONHSAG052170
